Gene list: PMC7889351-6664453.f1.docx-15-Down-regulated Gene
Species: Homo sapiens
Database: Enrichr library Rummagene signatures
Study: PMC7889351
Set type: gene sets mined from supplementary tables of open-access papers
Resource: https://rummagene.com/

Labelled down (44):
ABCA1 PCF11 GSPT1 METRNL PPP1R10 RGS3 CTNNB1 NEDD9 ACSL1 ENC1 SOS1 FUBP1 PCDH7 BMP2 MXD1 IRS1 MMP14 ZBTB10 PARVA ID3 IRGQ EHD1 RNF19A GADD45B SLC4A7
ITPR1 SDC2 PTK2 DDR2 PFKFB3 LRP4 TJP1 HERPUD1 ARHGEF1 SMAD4 PPFIBP1 SKIL COQ10B ELL2 GJA1 PLOD2 DYRK2 THBS1 NFAT5
